Organism: Mus musculus (genes given as human orthologs)
Source: ChEA3, ENCODE ChIP-seq library
Content: genes bound by the factor in one ENCODE ChIP-seq experiment

Putative targets (1472):
TTYH3, MAGOH, KLC4, DHODH, KLHDC4, FKBP5, SH3GL1, STRADA, MVD, THAP1, KLHL21, FKBP1A, UBALD1, BRF1, BET1, CDV3, ING2, SNORA44, SPTY2D1, CKAP2L, MOB3A, GOT2, ARPC5, TTBK2, H1-5,
HPS4, SAMD4B, CFAP100, SNORA16A, NIT1, MYL9, KIFC1, DHX33, IZUMO4, DUS4L, TMEM134, TOMM40, CNN2, PTMA, SYNGR2, RRAS, MED7, GOLPH3L, ZFYVE19, PSMA1, TRDN, ANXA7, PLEKHA7, EMC7, HSD17B7,
PIK3C3, FAM20B, CTNNB1, TMEM38A, DDX42, PCNX3, FICD, TMEM69, MECR, SEL1L, PLAG1, CSTF1, HMGXB4, CFL1, PDCL3, KLHL31, ALDH7A1, POLR1F, NDUFA10, LDHA, SWI5, HEATR5A, NUTF2, JAK2, ANKRD1,
SORCS2, CTDP1, ANKLE2, RARA, RPL22, MTHFSD, TXNL1, PIGC, SNX18, MIEN1, ATP5MC3, TNNT3, RHOJ, SLC19A2, MEIS1, VAPA, CAPRIN1, EIF5A, PPFIA4, RAB4B, ABRACL, XRCC6, CCDC159, PALM2AKAP2, PRDM9,
GORASP2, VMA12, MPDU1, AIP, TSN, AFG3L1P, WDR4, MARS1, STK36, MRPL50, HSD17B11, PPP1CB, RAB11B, YTHDC1, CEP128, RRM1, PLK3, MRPL1, EIF1, UQCRFS1, TTC14, CDCA2, PEF1, HOOK2, SIL1,
PEX11A, EGR3, HAUS5, OSBPL9, USP14, GADD45B, STIP1, DUSP2, RBM18, OSBPL2, MAP2K6, NUP160, TFIP11, CDK7, SNORA61, SCARNA13, FLVCR1, SMPD4, ARRDC2, PDLIM5, TPT1, GATB, SUCO, WHR1, QTGAL,
TUBA1B, NIPA2, LSP1, DDX39B, OTUD6B, MRGBP, URI1, MED27, ZC3H3, PALB2, MAP3K3, TPP2, HDLBP, NAMPT, LSM5, PRKAG3, PFKFB3, TINF2, HIP1, DDX51, PLAA, COQ7, RPA1, IGSF8, RFC4,
TYSND1, PAN2, STOML1, CAMTA2, NR1D1, LDB3, PFAS, TLE3, THOC1, PRRC2A, OSBP, GOLGA2, ZNRD2, BCL7B, IRF2BP2, ANKRA2, KAT6B, ILF3, DAZAP1, FBH1, SNAI2, FRMD6, POLRMT, NUDT3, WDR59,
CLPTM1L, FERMT2, HSF2, MICAL1, TSACC, MIR22HG, TARS1, MRRF, CHERP, BIRC6, TMBIM4, RBSN, SMARCAL1, DHFR, SPTBN4, ARHGAP23, TBC1D22A, RNPS1, TUBGCP6, DDA1, SLC43A1, SNRPB2, CBR4, PLEKHO2, HBEGF,
USP20, HINFP, NXT1, AP2M1, SNORD43, SMYD4, SLC25A29, CCNT2, EXOSC9, ADORA3, EMC3, RSU1, GDF15, TBX18, SLC30A5, ATP6V0D1, SEC16A, ATG9A, SELENOI, CCT3, CTDSP2, INPP5K, RALB, MAP1LC3A, BRPF1,
GXYLT1, EXOSC6, MAP3K11, DPP3, ANKS1A, MBD3, ROCK1, SMCHD1, KRAS, IPO11, SEMA3G, DUSP5, NAA40, TRNT1, UGP2, TOGARAM1, SGCE, SSNA1, ELOVL5, SERTAD1, AMBRA1, TFEB, GRK6, MMS19, LPP,
TPPP, NMT1, GAREM1, MRPL55, GATAD2A, EPG5, HEXIM2, NUDT9, VPS51, KANSL2, BCLAF1, NDC1, ACTA2, INO80, P2RX6, ARF4, MBIP, RSPRY1, DNAJB11, RBM42, RFX1, CNTNAP1, GLRX5, GTF2H1, SHMT1,
PER1, TAF5L, TMED4, MRPS31, SNIP1, CCT4, P4HB, INO80B, CLCN3, SOD2, CNNM2, GATC, MIR22, FLYWCH1, RCN2, SNORD87, TTLL5, SHLD2, VDAC2, RUNDC1, KCTD5, EGR2, FARSA, MIR345, SEH1L,
OSBPL8, NDUFV1, RTN4, PRKACB, PLEKHG2, CTNNBL1, GINS4, BRAT1, AACS, RCCD1, QARS, SNX1, CCDC86, CEP290, SNRPC, TAGLN2, FBXL18, YIF1B, NUP155, BRMS1, PEX13, CGGBP1, SEPTIN2, RIC8B, H2BC3,
NEDD1, ZBTB7A, QTRT2, ATG5, CKM, NACA, JAK1, RIBC1, PARP1, TCP11L2, GTF2E1, IDH3B, VWA1, TNIK, SNUPN, MMUT, CRAMP1, POLDIP2, NMT2, MTHFR, DCTN5, COX18, TMEM9, METTL21A, PSMB2,
GSTP1, PPIF, ACO1, PHF7, CAP1, MORF4L1, RNF25, APBB3, EPRS1, B3GNT2, BBIP1, ITSN1, GTF2H3, ZMAT3, AP1G1, TNNC2, PJA2, DYNC2I2, FAM53A, IST1, LMCD1, ERH, AMDHD2, NDC80, TMEM170B,
ALDH16A1, FBXO16, AAMP, ESYT2, FBXL22, ADAMTSL4, TSPYL2, RAD51, DDX23, ING5, ZMYM4, HSP90AB1, SRRD, SRPRA, ZDHHC4, MFN2, MTF2, H3C11, SUN2, CTSA, DZANK1, ACAP2, TPCN1, STK11, UBE2D3,
LRRC56, GPRASP1, ALG14, CCT6B, GTPBP10, SND1, EXOC2, PSMD3, KLF6, MAPK8IP3, RSBN1, AFF1, WTAP, MRPS23, HACD1, SNORD33, UBE2B, RBM15B, COX20, SPSB1, PDIA4, HTATSF1, UBALD2, KLF7, KIF16B,
OS9, TRMT2A, RTF2, BCL2L12, TRUB1, HINT3, EXOSC7, THBS1, PPIG, CTNNBIP1, PIH1D1, UTP3, PRPSAP2, DOHH, AASDH, YARS1, RNF34, GTF2I, LRPPRC, PADI2, MAPK9, TIMP3, MARCHF3, RPP14, TAGLN,
FAU, BET1L, AVPI1, PGAM1, SMARCD1, GLUD1, RAB10, TMEM205, REXO1, SPHK2, BOD1, ZFP36, TMEM161A, ARC, SNORD99, ABCF2, PABPC1, PSME3IP1, PCIF1, GAN, NEURL2, LMTK2, FASTKD4, S100PBP, NHLRC3,
GHITM, SHC1, LRRC59, TSFM, MMGT1, ENDOV, BTRC, SMC3, WDR12, ERGIC2, SLC31A1, SAP30BP, PTRHD1, CS, HRAS, KDM4A, SERAC1, RBM15, FHIP1B, GTPBP2, PITPNA, ZBTB7B, WDR75, RPS19, ANKRD39,
NEMP1, LSM2, CNOT1, MAP2K7, ESYT1, STK16, SKIC3, TMEM167B, YJU2, BTBD1, ARFGAP2, SLC35F5, SF1, METTL25, LIMS1, EGR4, CHMP1B, SMIM7, TCEAL8, ERN1, NAT10, METTL14, MUS81, ZC3H18, SCAF1,
NDUFB2, TCF3, TXNIP, RAB2B, ABTB1, KIF2C, NFIL3, CIAO1, CPSF4, SNRNP70, NNT, UBE4A, PI4K2A, RAP2A, STARD3NL, OAZ1, YME1L1, SNORA21, WDHD1, SETD5, PRPF31, GGA1, IGFN1, RCC2, TOMM20,
PEX1, DBP, RABL3, WDR93, FOSB, MED23, HSD17B12, CLCN2, TBC1D10A, RNASEH1, MTMR4, MCM10, NAP1L4, ALDH4A1, VAMP4, ATP5F1D, FKBP15, PKM, ACTB, CDCA5, PHF20L1, BAG2, PROSER1, RRP1, CDIPT,
G3BP1, OXCT1, MRPS17, RHOF, NCLN, SLC33A1, RAB22A, TSPAN14, GMEB2, CENPU, WWTR1, PLCB4, TMEM38B, RNF187, COX19, TBC1D15, LMBR1L, TRAF3IP2, UBR4, SRP19, ALG1, JUND, TRAF5, STIL, IPPK,
HDGF, KDM3A, MTMR10, BRCA2, NR4A1, DDX39A, EEF1G, RO60, LGR4, ELOA, N4BP3, TAOK3, RPL24, PDSS2, SNX14, RNF20, MSH3, PYCR2, TMEM132A, MIDN, URB2, PTP4A1, AP5S1, MAN1C1, RPSA,
AIMP1, LARP7, LMOD2, ATP9B, RUVBL2, PNKD, HSBP1, WWP1, RNF167, FBXW2, CNOT9, SCARNA2, GET1, TMTC3, RNF5, SHOC2, FAM76B, RPS19BP1, DNAJB5, GUF1, YY1, TOMM6, CAPZB, ZDHHC24, OCEL1,
DYSF, STK40, NUP133, PLIN3, TARBP2, MARCHF2, DNALI1, METTL17, DNPEP, CCDC124, VGF, MASTL, MED9, BIN1, RFX2, ZNF250, AGPAT1, MYO1E, RECQL5, SRF, MNT, MAP3K14, PHF12, ARL5B, PPWD1,
SNRPA1, PFDN2, D2HGDH, KDM7A, TEX2, RPL10A, IER2, SMARCAD1, SNORA24, HAT1, H3C3, LRRC47, JUNB, RCL1, CLDN12, SNORD34, RANBP3, ZBTB42, MICALL2, SART3, GNPNAT1, TRIAP1, RYR3, HSPB1, MAPRE1,
NABP1, RBM8A, SKIC2, EHBP1L1, HK2, CDADC1, GLOD4, AP2B1, SLC35A4, SNX17, AKR1B10, SMPD3, PUS10, MSRB3, PRAMEF8, RPL26, ANAPC15, PHF13, VCL, TRMT1, SNHG8, ANKRD50, NUMB, SPAG5, KLHL20,
RAP2B, ASXL2, MRPL2, FAM193A, HNRNPL, RNF166, CLCC1, POLR1HASP, ASB2, RFC1, MS4A10, UBR2, ATE1, PPIA, PRUNE2, MAPK14, ADGRG1, LASP1, LTV1, OAT, BOK, KPTN, WRNIP1, H2AZ1, RPL36,
RPUSD2, CCDC59, EIF4G2, ZC3H10, SLC25A42, ORC5, SH3BGR, SNORA70, UCHL5, USP46, MYL11, IRGQ, NBN, TBP, ELOC, TLN1, MRPL12, RDH13, NDUFS8, RPL9, MRPS15, ATG4B, USP31, TMEM147, CTU2,
TMEM14C, MIR190B, ANKHD1, RABL6, THUMPD1, SOCS4, TCEA1, POLR3F, CRYZL1, PARP2, RAD54L, SLC39A13, POLR3K, SNHG10, CENPW, TBCK, CATSPERD, GLE1, PPM1B, DVL2, SRSF5, FDXR, RNF126, LRRC57, TSSC4,
PSMG4, CCT8, ROGDI, VAMP3, KPNA6, NUBPL, MYL6, PNPLA8, RPPH1, USP22, XPNPEP3, DCBLD2, TTN, RBM48, ANAPC2, PEG3, EAF2, CHTOP, RRP8, DACT3, LIAS, NELFA, HOTAIR, UNC45B, EMG1,
DUSP6, ZFPL1, C2CD3, ATP5MC1, HOMER1, DMPK, SFR1, MTCH1, NOLC1, RPL41, SNORD35B, COL3A1, IARS1, SKIC8, LONP2, PNPLA2, TWF1, PIGQ, HPRT1, TSGA10, CDK11B, MIB2, DUSP7, PPIL4, DCAF4,
YWHAE, ARMCX5, PET100, COQ2, PHKG2, FLNA, ATF3, FLNB, ELL, FDXACB1, SNAPIN, POLR2H, RWDD4, PACRGL, SINHCAF, PPP1R12B, VPS18, FOXS1, BLOC1S6, DCAF12, SECISBP2, DMXL1, TMEM63A, TAF11, STAT3,
DHX40, SUPV3L1, PSMB1, MDN1, MIGA2, SLC35E1, ZNG1A, DXO, GPX4, TXNL4B, SPAG9, TMX4, PPP1R15A, LMNA, CLCN6, CCDC134, SCAMP3, HIBADH, MAFK, GALNS, MTTP, PLA2G6, TPM1, ZYX, ACTR1A,
C1D, UNC50, NKTR, DROSHA, MCL1, ABCC4, ETFRF1, MAPKAPK2, ITPRID2, CHFR, ZNHIT3, CSNK1G2, TMEM127, NR2F6, GAPDH, PSAP, SERTAD4, RWDD1, PRKAB2, TAF5, CHCHD5, SYPL1, TPD52L2, XAB2, TBL3,
ZBED6, CENPQ, UBTD1, TRAP1, IFITM3, MED20, HAUS8, PTGER4, AHCYL2, H2AJ, BUD23, AARS2, ZC3H11A, PKD1, ZBTB17, ACTC1, KAT14, TLE1, ANXA5, MYO9B, ACTN1, SIVA1, ARHGAP12, ACO2, NDUFS5,
DCP1A, SPAG7, MROH1, LIX1L, LRRC8A, MRPL4, PATL2, SMNDC1, MRM3, PEG10, CALHM5, TICRR, FANCD2, GAMT, WDR89, ANGPTL4, ALPK1, FANCM, MRPL34, EIF4EBP2, HOXC13, FOXO6, LARGE1, DCTN2, ERC1,
AAMDC, DPM2, NOC4L, LONP1, ASTL, SNHG6, TMEM87B, DNAJC4, CCNC, VMA21, DCUN1D3, RBM22, RPLP0, PRKRIP1, GLCCI1, MAGOHB, OGFOD3, SNORD35A, ATF4, UTP15, XPNPEP1, TRIM55, NDUFV2, NUDT14, DDX28,
BLOC1S1, PTGES3L, PUF60, SLC25A38, DDX49, DNAI7, SMG5, PPIB, TXNDC11, EIF2B3, PPME1, COG2, PARN, UBE2G1, WLS, CBX5, COG5, TRMT44, BDP1, SLC7A1, VRK3, CENPO, ZBTB3, NUP54, ADH5,
CTIF, DHX38, UVRAG, TLE4, WRAP53, NEXN, NDUFS1, SPTLC1, INSIG1, ZBTB24, CIRBP, RANBP2, LEMD2, SLC9A1, TPM4, ABHD10, WDR1, GLRX3, PPP4C, EEF1B2, LAMTOR1, EIF5B, COA5, CIAO2A, WDR13,
DUS2, TNNT2, RPS11, BICD2, SAFB2, TOM1, SF3B2, EIF2B1, RPUSD3, PTMS, REV3L, HNRNPA1, HIF1AN, KCTD9, ATP6V0A2, GTPBP1, RNF19B, GYS1, NAIF1, BAG6, XRCC3, ERCC2, PRMT5, RND3, RFXANK,
TXNDC9, WIZ, KDM5C, ASB3, WDR53, RPL3, DSTN, FKBP2, GOLGA7, OTUD5, CDCA8, KCTD17, POPDC1, SYS1, MAPKAPK5, KXD1, HUWE1, CHCHD7, SLC71A1, MRPL44, SLC39A9, CCDC150, GLS, BLVRB, RNF139,
MPHOSPH9, UGDH, CEP57, RPL10, OPA3, SMYD1, ARL4A, RANBP1, APTX, GLIPR1, FOSL2, BIRC5, ST13, ANXA6, GK5, STRIP1, GINS2, CDC42, ANKRD42, CHMP4B, KYAT1, ZFPM1, VPS72, ITPRIP, ANAPC10,
LGALS8, CCR10, SENP5, ARIH1, PDLIM4, CD82, ORMDL3, C2CD5, SIKE1, PDCD5, FHL2, AFG1L, ITGB1BP2, DGAT1, FOSL1, SBDS, RAD1, GUK1, CSTF3, HMG20B, RNF44, ZSWIM4, TRMT10A, SENP3, ERLEC1,
TRMT61B, ANKZF1, FSD2, ROCK2, RSF1, LSM4, TBCCD1, KPNB1, CXXC1, TOX4, YAF2, MCRS1, MOSPD3, PDE12, GINS3, DNM3OS, LGMN, PINX1, DRC10, GMFG, DESI1, DOT1L, IRF4, ATG7, EIF4B,
HTRA2, NDUFV3, PTCD1, PDLIM7, IDI1, DDX10, E4F1, HAUS2, ACTR3, MED26, DTD2, DDX56, SRSF1, DIPK1A, HEXD, MSH5, RPL27, SARAF, MED6, ATXN3, SLC17A5, ISCU, NSUN6, GMCL1, USP48,
TESK1, BAP1, AP3D1, BCL10, SLC25A25, ZFAND2A, ABCE1, METTL4, MAN1B1, NBL1, POMT1, RHEB, UBC, ASPA, METTL16, TYW2, NUP153, METTL23, RPL23, THAP4, FIGNL1, WDR91, PFN1, WDR70, SHISA4,
ACTA1, BLOC1S5, SLC35B1, PSMD5, TPM2, IFT172, MANF, COPE, RSRC1, CACTIN, PAK1IP1, PEX2, EIF3H, PSMB3, EGR1, SAFB, RAB40C, EVI5L, PRDM4, SMC1A, KLHDC10, FDFT1, POLR1H, CYP51A1, PTEN,
SLC25A3, HNRNPM, FAN1, PET117, TADA3, GLIPR2, MAGED1, NFX1, MAP3K12, CYTH1, NELFE, TMEM123, ARHGAP1, KDM8, ACTN3, USP32, COQ10B, SMPD1, SSBP4, TYW1, CARF, TFPT, PHF5A, JPH2, FOS,
ARPC4, SNF8, IFT140, INTS6, ZCCHC7, ANKRD11, NOL4, POLR2E, NARS1, PPP2R1A, NUP214, ATP5MC2, YPEL1, ASB5, ATXN7L3, ADPGK, MRPL41, DEDD, TRAPPC2L, KIF15, SOAT1, JPX, BCS1L, CRBN, TUG1,
SP1, NOL6, KLHL28, ARSK, TBC1D10B, MIPOL1, RPL18, SETMAR, MMADHC, ESRRA, LRP12, RHOC, LYRM1, DHDDS, RAPGEF6, LAPTM4A, CDK5RAP1, TNNC1, SKAP2, AUP1, CWC25, SNORA41, CAAP1, DPH1, TOMM22,
DDIT4, ACTG1, ANKRD16, PLEKHA4, ABHD8, FAM89B, FOXRED1, ZEB1, SMU1, CFAP20, GTF3C2, ZMIZ2, CCDC47, CALM3, CTDSP1, TSLIG3A, PCBP2, DRG2, SRFBP1, PRKAR2A, EIF4A3, ARHGAP33, DNAJC17, SUN1, USP36,
PHB2, CDC73, SNHG12, EBF3, FZR1, NAF1, U2SURP, NUP107, TARDBP, MRTFA, SLC25A11, POP4, SUFU, ZCCHC2, TAF3, NIPSNAP2, NCBP2, EIF4A1, PABIR1, IRF3, ZFYVE21, MLST8, ZFAT, MYL12A, AZI2,
CMPK1, MYH9, DNAJC30, RPS6KB2, LMOD1, CALCOCO1, ATXN1, IGFBP6, CPAP, FKBP3, PEX14, SIN3B, ASCC2, RANBP6, PFKL, CSNK2A1, DGUOK, ZSWIM6, CCNYL1, PNPLA7, GHDC, THG1L, THOP1, MYOM1, LNPEP,
DTYMK, SRP68, CKS1B, CLASRP, COPS8, WDR74, GTF2H5, TPR, BYSL, SLC25A28, TUBA1C, GLB1L, GPBP1L1, AGPAT4, ASPH, ZDHHC3, BRIX1, SDE2, CSNK1A1, MRPL49, CCN1, NECTIN3, FBXW7, CENPK, ORAI1,
FBXO45, RASAL2, GPAM, HOXC10, MAP3K7, NMRK2, SBF2, CHD6, SRSF3, JMJD6, ANAPC5, TRAPPC11, AHCYL1, TIMMDC1, SEC61A1, HPS5, NACC1, ZBED4, EIF2B4, SCLT1, AURKA, TIMM44

Experiment (factor, cell type, genome): SRF MYOCYTE MM9
